Organism: Nakaseomyces glabratus CBS 138
Source: Gene Ontology annotations
Aspect: biological process
Evidence codes: IEA electronic annotation

Genes annotated directly (1):
- CAGL0C02453g: acts upstream of or within, IEA

GO term: positive regulation of ascospore-type prospore membrane formation
Any process that activates or increases the frequency, rate or extent of formation of an ascospore-type prospore membrane.
Identifier: GO:1903024
Synonyms: positive regulation of forespore membrane biosynthesis; positive regulation of forespore membrane formation; positive regulation of FSM assembly; positive regulation of FSM biosynthesis; positive regulation of FSM formation; up regulation of ascospore-type prospore membrane assembly
Parent terms: is a positive regulation of cellular component biogenesis; is a positive regulation of cellular component organization; is a positive regulation of ascospore formation; is a regulation of ascospore-type prospore membrane formation
Regulates: positively regulates ascospore-type prospore membrane formation
